TG(24:0/20:0/20:3n6)
Homo sapiens, Harmonizome dataset HMDB Metabolites of Enzymes

Link: http://www.hmdb.ca/metabolites/HMDB47113
Set type: metabolite
Association: protein-metabolite associations by manual literature curation
Measurement: association by literature curation

Genes (34):
APOA1, APOA4, APOA5, APOB, APOC3, APOE, CD36, CEL, CES1, CETP, CPT1A, CPT1B, CPT2, DGAT1, DGAT2, LIPA, LIPC, LIPE, LIPF, LIPG, LPL, MGLL, MOGAT1, MOGAT2, MOGAT3,
MTTP, P4HB, PLB1, PNLIP, PNLIPRP1, PNLIPRP2, PNPLA3, PNPLA4, SLC27A1
